PMC9882185-media-2.xlsx-Ctrl-specific B2-AR Targets-Gene Id AR
Homo sapiens, Enrichr library Rummagene transcription factors

Study: PMC9882185
Set type: gene sets mined from supplementary tables of open-access papers
Resource: https://rummagene.com/

Genes (19):
KMT5C, SLC16A9, MAF, IRX3, AGFG2, NRIP1, CBLN2, TECTA, AKAP7, IRX4, SLITRK6, KCNK2, SERTAD4, HS3ST3B1, RYK, GRIA2, NFE2L2, ADAMTS5, LCA5
